Organism: Rattus norvegicus
Source: miEAA, miRWalk GO mature

microRNAs (35):
- rno-let-7d
- rno-let-7d-3p
- rno-let-7d-5p
- rno-miR-124-3p
- rno-miR-128-3p
- rno-miR-132-3p
- rno-miR-133b-3p
- rno-miR-134-5p
- rno-miR-146a-5p
- rno-miR-181a-5p
- rno-miR-181b-5p
- rno-miR-18a-5p
- rno-miR-21-5p
- rno-miR-23a-3p
- rno-miR-23b-3p
- rno-miR-24-3p
- rno-miR-26a-5p
- rno-miR-290
- rno-miR-292-5p
- rno-miR-298-5p
- rno-miR-29a-3p
- rno-miR-29b-3p
- rno-miR-29c-3p
- rno-miR-30a-5p
- rno-miR-30e-5p
- rno-miR-320-3p
- rno-miR-324-5p
- rno-miR-327
- rno-miR-328a-3p
- rno-miR-378a-3p
- rno-miR-382-5p
- rno-miR-485-5p
- rno-miR-494-3p
- rno-miR-497-5p
- rno-miR-7a-5p

microRNA set: GO0043005 neuron projection
